KIN (Kin17 DNA and RNA binding protein)
Homo sapiens, ChEA3, Enrichr query co-occurrence library

Content: the 300 genes that most often appear with the factor in gene lists submitted for enrichment analysis

Co-occurring genes (299):
POLR1B NCOA3 POLR1G BHLHE40 LRIG1 EGR1 COLEC11 EPRS1 GTPBP4 PDPK1 TRAF3 DDR2 MRPS7 HOOK2 HNRNPU AURKB SFPQ MRPS12 JUN POLR2D NOP58 ESF1 PRNP SMC2 PITRM1
RRP15 DHX8 CHEK2 LUC7L3 MYC SMC4 PCNA PRPF38B TOP1 CDK1 ATP5F1C GNPDA1 CELSR1 PIGU EIF6 DDX21 FUBP1 RBM25 DHX15 IFRD1 KLF6 TFRC RBM39 PXDN SBDS
TOP2A KIF11 CTDSP2 HOOK1 HNRNPH1 SLC38A2 MPHOSPH10 RRM2 MCM4 DNTTIP2 CEBPZ NUCLEOLIN UPF2 DLEC1 AURKA SMC3 CDKN1A HNRNPA2B1 SMARCA5 ATRX BCLAF1 GNL3 CDC5L IVNS1ABP SRCAP
RFC3 PCF11 HOOK3 DDIT4 DNPEP ITM2C PFKFB3 EZH2 EIF5 SRSF7 FANCA PTP4A3 CUL3 CISD2 HSPH1 GADD45A DDX5 PNN FEN1 GTF2B DEK DUSP12 HECA RBBP6 HNRNPK
EFNA2 STAT1 IRS2 WDR43 CCNA2 RFC5 MCM7 MCM6 TINAGL1 SIRT1 BRIX1 DHX9 NPPC CEBPB PSMA7 VRK1 CHD1 CWC22 WDR3 POPDC1 DDX18 TPR MRPL41 DUSP6 SRSF1
PRP4K DMTF1 NFYB PIK3R1 NIPBL RRS1 HSPA5 NMD3 PPP1CB MAD2L1 MCL1 HMGB2 NPM1 RFC4 TXNIP HMGB1 PPIL4 RSL1D1 RBM17 MTF2 CDC73 SREK1 KLF10 NAP1L1 PLPPR3
SRSF6 STMN1 HSP90AA1 XPO1 BTG2 SF3B1 MELTF EED CITED2 RAD21 RND3 MAT2A BAZ1A INTS6 FEM1C SERPINB8 SRSF10 HSPA8 JMJD1C TMPO BTG1 EIF2S1 PGF TARS1 SRSF3
JUNB PKN1 CCND1 SGK1 SDAD1 EXOSC8 TIPARP NASP EIF1 CKS2 CCNB1 HSPA9 TFAM ECT2 BLM NFKBIA U2SURP DDX46 MCM2 GNL2 MTHFD2 WEE1 DNMT1 DDX52 SMC6
IRF2BP2 ARID4B WAC RPF2 MRTFA SERBP1 PHIP CCT2 PAK1IP1 MCM3 PRC1 OGT WSB1 PLK2 MTREX VSIG2 TACC3 BUB3 CPSF6 PRIM1 ORC5 WDR75 NUF2 CHD6 CSTF1
RRP12 HHAT PRPF40A USP1 KIF23 KRR1 HEXIM1 ZFP36L1 LGALS3 TGIF1 HELLS NMI EIF2S2 FUS NGDN MAP4K4 RB1CC1 BAZ2B VIM SSB UBA2 UPF3B CCAR1 NRIP1 LMNB1
NOL11 DIS3 XRCC5 NOP56 PDE4DIP MBNL1 ILF2 PHLDA1 POLG2 MAFF TRA2B MSH6 SMC5 DTL CSE1L YTHDF2 MCM5 BIRC5 SNAPC1 NUP153 NOC3L GDF15 DNM1L SRP9 NFE2L2
ARID5B SOCS2 TRIB1 CHAF1A HJURP ATF3 HSPA14 FKBP5 UBE2C PCDHB16 HDAC2 CCT5 BRIP1 NDC80 IQGAP2 CREBBP TERF1 RGS2 MCM10 SLC20A1 PNISR DNAJA1 RAN RBM3
